Gene list: Congenital ocular coloboma (disorder)
Species: Homo sapiens
Database: Enrichr library DisGeNET
Set type: genes associated with a disease
Resource: https://www.disgenet.org

Genes (107):
ABCB6, ACTB, ACTG1, AHI1, ALDH1A3, ALDH7A1, ALG2, ALX3, ARL13B, B3GALT1, BCL6, BCOR, BMP4, BMP7, C12orf57, CC2D2A, CEP290, CEP41, CHD7, CLDN19, CREBBP, CRYAA, CYP1B1, DPYD, EP300,
FADD, FGF3, FIBP, FKRP, FKTN, FOXE3, FZD5, GDF3, GDF6, HCCS, HDAC1, HMGB3, HMX1, HRAS, IGBP1, INPP5E, KIF7, KRAS, LAMB1, LARGE1, LBX1, LRP2, MAB21L2, MAF, MCDR1,
MED13L, MIR204, MITF, NAA10, NPHP1, NRAS, OFD1, OTX2, PAX2, PAX6, PDE6D, PIGL, POMGNT1, POMK, POMT1, POMT2, PORCN, PQBP1, PUF60, RARB, RBP4, RERE, RNF2, RPGRIP1L, SALL2,
SALL4, SEMA3E, SHH, SIX3, SIX6, SMCHD1, SMO, SNAP25, SOX11, SOX2, SPTAN1, SRD5A3, STRA6, TBR1, TBX22, TCHP, TCTN1, TCTN2, TCTN3, TENM3, TFAP2A, TMEM138, TMEM216, TMEM231, TMEM237,
TMEM67, TMX3, TP53, USO1, VSX2, WASHC5, YAP1
